intestine (part 2 of 2)
Homo sapiens, Harmonizome dataset TISSUES Text-mining Tissue Protein Expression Evidence Scores

The tubular part of the alimentary canal that extends from the stomach to the anus. (BRENDA Tissue and Enzyme Source Ontology, BTO_0000648)

Set type: tissue
Association: protein-tissue associations from automated text-mining of biomedical literature
Measurement: association by text-mining

Genes, continued:
AGT, BCAS1, SEMA5A, EML4, ARHGDIB, KRT13, GIPC3, RACK1, MALL, ASRGL1, IP6K2, RRM1, SLC47A1, FUT7, CDC23, TFPI2, TKTL2, PDPK1, TPX2, TEK, PAX2, DUSP4, PDGFRL, HES5, PYCR2,
BMPR2, C1R, FGF21, BLM, MARK2, NEDD8, DLK1, HACE1, SLC9A5, TSPAN3, MIR15B, TRPM8, CLNK, ELSPBP1, PTPRK, FUT5, RRAS2, AP2M1, MAT2A, ETV3, FES, C1GALT1C1, MAD2L1P1, IL4R, CYP2R1,
FPR2, GPR15LG, ZNF365, PNN, CIITA, NDUFAB1, HSPH1, DIXDC1, CALU, RABEP2, TNFRSF9, PON3, PIK3CG, AURKC, EVL, MIR222, LGALS7B, LY75, DHODH, H2BC1, RGMA, AKR7A2, PYCR3, P2RY1, MCM3,
NMBR, NKX6-3, SCRIB, SERPINH1, PODXL, GSTK1, PRLH, ABRA, SERPINA2, SGPL1, LOXL2, MTHFD1, ADRA2B, GNB1L, DPP7, TMEM240, CSGALNACT1, ITPA, TRPC1, NDUFA13, GYPA, LRRC3B, PSMB7, MXRA5, MATK,
TMBIM4, ATP5F1B, MAPK13, CCNC, PCK1, AK2, CA5B, HELZ, SPARCL1, TMBIM6, FPR1, ANKS1B, MUC15, SMARCA4, TRPC5, NAA50, B3GALNT1, MC4R, TBCC, MMP26, CLDN14, FOXO3, ZFP36, GKN1, VNN1,
CALCRL, UBN1, GADD45G, GCSH, BCL3, GPT2, BBS9, TUBB, EPHA3, GPT, UVRAG, TOMM34, TMEM68, LYPD3, DSPP, CA13, TRGV2, RECQL5, KIF11, H2BC7, H2BC4, PTK2, TCFL5, IRF4, CXCL16,
RPA1, GNPAT, PDP1, SLC39A8, ACRBP, CLU, CAMKV, CD247, DCN, ZC3H12D, CYP3A5, PLA2G4E, ATP1B1, BEND4, NEIL1, PML, DESI2, DDX6, IGLV5-52, GNG4, MIR191, ARL1, EHHADH, BARX1, LMBR1L,
ADORA3, CDC27, SENP2, CDH5, SLC10A3, CHD4, ASCC3, ALOX15, CIAPIN1, TAS1R3, ACACA, SZRD1, PHLPP2, OR51E1, GAS6, F13A1, MGAT3, SEC13, KCNJ8, OPLAH, RBP4, STEAP3, CD2, ADAMDEC1, TACSTD2,
PLA2G5, HERC2, HSPA1B, APOD, ING4, SERPINA6, NDUFC2, TRMT9B, CDH11, DVL3, EPHA4, FHL1, F2RL3, FZD4, AKR1A1, MED15, FLOT2, PTPRB, MTHFSD, POSTN, IL22RA2, PMEPA1, RP9, VARS1, OSGIN2,
SULT1C3, SSUH2, IER5L, SPN, LRATD2, RPUSD2, CTU1, PDCL2, SIAH1, ANAPC10, FAM161B, SNX1, KLK14, FEM1B, SESN1, TNFRSF10D, LASP1, ELMO3, ENC1, KDM4B, HINT1, LRRC24, SPANXB1, TTYH2, RNH1,
TRIM41, CCNG2, PITRM1, XAGE1B, MYO18B, CDK7, SLC44A4, ENSA, NKD2, BRD8, GAL3ST2, FRAT1, UBE2Q1, DNAJB7, ITLN2, SP4, CLEC19A, SAMD14, ING5, RBCK1, AFAP1L2, KIAA0753, PLAAT2, PRAG1, UBE2Q2,
DNAJB8, PATJ, TMEM8B, THSD1, STARD7, BAG3, STRADB, AKR1C2, CHRDL1, RGPD1, RNASET2, ZNF304, XCR1, TAF12, MIR26B, SYTL5, SELENOH, NFKBIE, GLDN, ZNF703, TFB1M, COMMD10, MT1G, KDM3A, CDK15,
SPACA5, ARSB, CDK2AP1, TM7SF3, SAP30BP, DPY19L1, HDGF, SREK1IP1, EIF3B, POF1B, MIR214, ING3, IP6K3, PCBP4, PAK4, CDC14B, CBR3, GINS4, UHRF1, PIK3R3, MARVELD3, PPIC, TP53TG3, ZDHHC1, B3GALT1,
FAM133A, MAEL, UBXN2A, TLCD5, GAL3ST3, TFB2M, MT1F, SDCBP2, NSMCE2, EDAR, MIR27B, STXBP2, ODAD3, KCNG1, SENP1, REPS1, STON1, MRPL33, ZDHHC9, ARL3, ITGA1, ANGPT4, UFD1, MS4A3, MYLK4,
RAB22A, VSIR, YPEL3, TAS2R38, HSD17B2, COPS5, SPIDR, IRAK2, IMP3, RAB2B, SORT1, LPAR5, MLKL, NRG4, PCDHGC3, TRIB3, RALBP1, PCDHG@, IPCEF1, RNF26, UGT2A3, CTCF, RAB6A, SEC23IP, CHD5,
H3-4, MS4A8, ITPR2, ISCU, RALY, GPRASP3, QTRT1, TRIB1, SLC52A1, ARHGAP11A, ZRANB1, RFLNA, TXNDC17, CDC16, TRAPPC4, GPR137, APOL6, RNF125, CDHR5, CLIC5, MT1X, FAM3D, USP22, KDM4D, ALDH4A1,
MLF2, GPR180, ADRM1, STMN1, STK31, TENT4A, SPANXA1, SPANXA2, DDR1, HMGN2, XAGE2, GSTM5, TEX15, ZSCAN18, TMEM204, FN3K, CT47A9, CORO2A, PAGE5, BEST4, KRT24, PRRG1, MCRS1, TMEM69, CYP2F1,
MED8, EID2B, H2AC13, H2AC15, PIM2, TPTE, PLCB3, WASHC4, BTBD3, PLB1, CCT8, NANOS1, TPGS2, UCHL3, MAGEA1, H2AC16, UGGT1, CIP2A, SLC9A8, RPA4, TNFRSF19, FOXO4, CMPK1, MARS2, BTAF1,
IL4I1, SPRY2, CCNE2, MYEOV, PLEKHG6, TUBB6, PSMB6, SPOCK1, FGGY, HAS2, RBM3, TEX2, SELENOW, TAS2R1, CAMK2N2, UBQLN3, PLAUR, ZNF213, P2RY4, FAM163A, PPIL6, TDRD1, PTK2B, TCF12, MYO9A,
FAM13A, SPRR2A, SULT4A1, RBMX, PFKFB3, OR1G1, SEMA4F, EME1, UPB1, KHDRBS1, AP3S1, DTYMK, TRGV1, HPS4, NKD1, PSMD10, TFAP2A, FCAR, SERPINA10, NXPE4, NFE2L3, CLDN25, SEMA4B, PSMD4, PSMA5,
VWA2, ST6GALNAC2, RARS2, HOXD8, ST6GALNAC3, SEPHS2, PATZ1, ST3GAL2, MIR186, RAPGEF4, CATSPER3, LPAR4, GIPC1, MAST3, SAMD8, MAGEB2, AKIRIN2, PLSCR1, PRG1, ZIK1, TRAP1, COX6B1, NDST4, WNK2, RAB25,
PDRG1, ACSM3, HADHA, TAS2R10, SRSF2, CYTH2, SRSF3, BTN3A3, NIT2, RFC5, LYPLA1, TRIM29, VAMP3, SAPCD2, NR2F6, TMEM38A, S100A5, TANK, SLC1A4, PEBP4, ONECUT2, RPS6KA4, CRNKL1, TOM1L1, PHLDA1,
MTMR3, PLA2G4C, DUSP11, LZTS2, MAGEA12, TIPIN, RGS4, CA10, GOLGA5, NSL1, PGM2L1, RAD17, KISS1, EFR3B, CSNK2A1, UBR2, TCIM, PCNP, PDIA4, CARD16, PPP1R1C, PRPS2, AIFM2, RAD54B, ASCL1,
NECTIN4, PLA2G3, DUSP10, CTNNA2, TCEA1, CLPX, CT45A1, SLC16A13, ACKR3, RNASEH2B, DNMBP, DEFB104A, PRAMEF10, GNGT1, AKR1E2, ARVCF, RABGAP1, MED19, PPIL1, EIF3E, IRAG2, SERTAD1, CPLX2, BNIP2, VAT1,
HSPB1, AAMP, CEBPG, GFI1, EFTUD2, FARSB, KRT38, BCAT1, SPON2, PF4V1, CIB1, FPR3, ERP29, UBC, SUFU, MAP3K1, SLC25A30, KLK4, GRK5, HTR2B, RD3, PLCB2, RPL32, COMMD4, PRSS30P,
SLC8A2, CCNY, HTATIP2, DCHS2, MAP2K3, AXL, GABPB1, SELENOK, MYT1, PLP2, SNX18, MYOF, STK33, LIN54, MIER3, TRIM40, VWA5A, RFC3, KCNN1, OSBP2, ZBTB4, IL24, UBE2N, SEMA3F, GAGE1,
NOX5, SAMD5, OSBPL1A, INSM1, SIGLEC11, B3GNT6, GNA13, SVIP, ID4, SOS1, THADA, RFC4, DDX53, ITPR3, SHANK2, MRC2, CDR1, ART1, RPL22, PCNT, OR6B1, RND3, LCTL, IK, CLPB,
RCCD1, HOXB9, AQP9, GPR176, TRIM47, SMOX, STX16, HLA-DRB5, SAP30L, WTIP, STING1, SIRT6, RHOBTB1, HCRTR1, CUL4B, DDX5, AAK1, ZSCAN9, MATN1, NKX6-2, MAGI2, LACC1, MUS81, DPP8, PIK3C3,
B3GNT8, MAPK15, LRRIQ3, SNAI2, PKP3, ANTXR2, RETREG1, CORO1C, ATP1A4, DNAJC3, BTG3, KRTAP11-1, NUP42, SYNJ2BP, NEK6, UPF2, VANGL2, TM4SF5, DPF2, ATF1, TNFSF9, WDR76, CCNH, STARD13, PSD,
NAP1L1, TRAK1, SGK2, CENPK, PIGM, PRSS22, ADAMTS15, DDX47, KIF15, COX17, CENPV, CTPS2, PCDHGA10, GAGE12I, KRT12, SESN2, CDK20, IGLV1-51, ABCA2, DYNC1I2, TAS2R7, MPP3, NME4, CREG1, PDHX,
CRIPT, RBFOX2, HTR2A, IL12A, DLST, NUTM1, POU2F1, PDAP1, NUDT14, BIN3, KLHL24, PLIN2, ATG10, MFAP3, HTR3D, ARSA, PRIMA1, MIR185, NOLC1, RFC1, HTR2C, TAS2R9, DPYS, BMF, DNAJC10,
NLK, ZNF382, MRPL12, EMP1, TMEM102, ZBTB49, EXOSC1, DDX11L8, DNAI2, PHC2, CTXN1, EXTL3, PKNOX2, SLC35B3, EIF4EBP3, CUX1, GAL3ST1, RAP1B, EPM2AIP1, ALDOC, GSTZ1, NUBP1, LLGL2, KAT2A, WSB2,
SUPT20H, NEK10, RAP2A, PRKCD, IGHV5-51, VNN2, CACYBP, SON, IRX5, GORASP2, DTL, CHMP2A, FGF18, HOXA5, DDX12P, MAP3K2, NAXE, ALG9, PALM2AKAP2, TRADD, HOXD13, RTL8C, KISS1R, CYP51A1, ACAP1,
EFNA3, EEF1AKMT2, DGKZ, THOC1, NUBP2, USP11, KIFC1, GINS2, HIBCH, COL7A1, ERAP2, ZBTB7B, TSG101, WDR81, APLP2, TSSK2, CLEC11A, RHBDF1, DEAF1, ATP5F1D, KLHL11, RPS27L, TSEN54, NRP1, LVRN,
ESCO2, RNF138, EIF3CL, FGF12, GPC5, RHOU, SELENON, FBXO16, SCAF8, UNC13B, BPIFA1, PTBP2, TFAP4, CENPW, HELQ, TMT1B, PHACTR4, CFAP74, MIR197, C2, P2RY13, MCM9, RBM12, CIZ1, SULF2,
PROM2, CDC40, SUSD6, IDE, DIP2B, LSM5, DDN, AKR1D1, DNAH3, CCNB3, TIMCC, RASEF, LMO7, TBPL1, HOXD12, SKIL, GLRX3, HNRNPH2, ZBTB7A, MRPL13, GRK6, PHF14, LY6G6C, GNPDA2, AGFG1,
TMEM25, AFAP1L1, GLRA2, GPR19, PCK2, ATP5IF1, SYCE1, ABCA10, FCAMR, PDZRN3, MARCKSL1, NPR2, PA2G4, MRGPRX4, SRPRB, TEKT2, CELA3A, ODAD4, VAMP8, PRAF2, IGLV3-10, BANF2, PLSCR2, MIR96, FUCA1,
PARM1, EEF1B2, ANO7L1, SIGLEC7, ADRA2C, PAQR3, THEM4, MEX3D, DEFB113, CELF1, HSPB8, ZNF143, DDX11, RNF111, LYG2, SAC3D1, HS3ST1, ZG16B, MORF4L2, POLR2F, CRYBG1, ABCA9, RFFL, MARF1, CTNNA3,
RAB3IP, A4GNT, STAG1, PLGLB1, FZD8, PTX3, ADAMTSL3, CD164, KCNJ15, PLEKHA7, FBXO5, MTCH1, PTPRN2, GSTO1, TOX4, RNF220, NME9, MAVS, HTR1D, LDHAL6B, RGMB, GRK4, HABP4, USE1, VAMP7,
PLD2, SDR9C7, MTX2, PPDPF, VASH2, TUB, PRPF8, VSIG1, RHBDL1, CLEC4G, SLCO5A1, MIRLET7A3, MZF1, SLC4A5, PKIG, HEMGN, CDC7, CUL2, CPT1C, PLCH2, LCP1, AIG1, MLPH, CREB3L1, KIF23,
SERPINB8, DFFB, CHST7, MMP23B, QARS, GAGE12G, NME3, CLSPN, MPST, HDAC7, AVEN, POMGNT1, STMN2, ABCA6, BPIFB1, PCCB, IFNE, COMMD5, EIF3C, OSBP, C1QTNF12, MIER1, BMX, HACD3, RUNDC3B,
FCGR3A, GM2A, POLR3D, SPRR1B, PDE6D, TGOLN2, RPA2, MIP, SPHK2, OAZ2, ATXN7L1, PYGO2, C6orf15, GMDS, JAML, S100A3, POLE2, ANAPC2, CIDEB, ACTG2, NBPF1, RALB, ACOD1, ABCA5, PIP4K2B,
RAB11B, EMILIN2, ADAMTS18, PHOSPHO2, TSPAN1, RASSF5, FABP9, MEOX2, SART3, CCM2, CCDC8, RHOXF2, CCNJ, API5, NCK2, BCAT2, RANBP2, KLHL23, FMN2, DNAJC17, TRIM44, PPARGC1B, EIF2A, GNL2, HIBADH,
GPR17, ALPK2, SEPTIN1, PLA2G4B, JMJD7-PLA2G4B, SEC24D, GOSR1, BFAR, NOB1, PDE4DIP, GRK2, RAET1E, PCTP, AMBRA1, SLK, UPF1, LDHAL6A, STIM1, LCMT2, EFNA4, STK17A, SASH1, GPR65, RPL4, TRPM4,
NLRP9, SH3PXD2A, KDM4C, CELA2B, CHSY1, CLEC7A, KCNK2, PSD2, CHAF1B, ALDOB, BAGE2, AHCTF1, MGAT1, ESYT2, CD3E, TLK2, PATE1, FCGR1A, SAA4, NFKBIZ, ITPRID2, PRPS1, ABCA8, MYO7B, RBPJ,
DAZAP1, SYDE1, FAM120B, BCAR1, CDKN2D, RHOBTB2, TMF1, TBX22, CASP8AP2, TELO2, FAM53B, ORC5, CST1, MRGPRF, HSD17B3, TNNT1, KRT2, ISG15, TRPC4AP, RPL35, CBLC, TOP1MT, HCFC2, HYCC1, CUL4A,
MCM4, KAT6A, USHBP1, SLC18A1, RIN3, FOLH1B, USP18, HBG1, MRPL23, SIN3A, ESM1, RPS18P12, RHOD, BACH1, ERCC3, RAB40AL, ATG4B, USP44, P2RX6, LMOD1, TMEFF1, CLDN19, CD53, RPS18, PPP2R5E,
CPSF6, ACP2, TDRD5, CCAR1, SQSTM1, UBXN1, TBX4, SLC4A9, SPTLC1, FAF2, INSL6, SIVA1, WFDC5, LMAN1L, STXBP3, CDC73, NUDT2, RGS11, NUCKS1, RPS11, SGSM3, CBX3, HTR1F, CREB3L4, VAV1,
SLC12A2, CHST2, ADK, WNT8B, ATG14, SLC38A5, UBA1, FAS, APCDD1, MCMBP, SNN, OXA1L, MAP3K11, EPS8, KCP, CABS1, COA8, PSCA, IL27, DPT, STS, SIAH2, ZBTB16, B4GALT1, GGCT,
SCIN, PEX7, ROBO1, GFM2, TAGAP, EIF4A1, CDV3, SHC1, RPH3A, RPS19, IGHG2, PPWD1, MAN1A2, FRAT2, EEF1D, YJU2B, VRK1, PSMB10, ZFTRAF1, CANT1, TICAM1, GPR101, LIN9, DDX39A, IL18RAP,
ZNF830, EIF1AX, HTR1B, APOA5, YWHAB, RTP4, NDFIP2, SLC7A10, ASNS, MXD1, PRKCH, BORA, TALDO1, CTNNAL1, C8G, PAK3, LAPTM4B, CACTIN, CNRIP1, C1RL, CSPG5, GNPDA1, MIR183, GSG1L, ZNF84,
PLA2G2F, RAB3IL1, GADD45GIP1, HES7, CHIT1, STX10, BIN2, PIGB, OLA1, TMTC1, MGAT2, MIRLET7D, MIR346, LARGE2, ZNF146, BOP1, G3BP1, PPP6R2, CCL14, RPL39, SH3GLB1, TTC28, PSMA4, NNAT, CYBB,
CSF1R, ETF1, ACAT2, CREB5, GRIA2, WASF3, EIF3K, TRIM33, CCDC88A, ANAPC4, PHIP, AATF, CPLX1, PSG5, MAPK4, PALS1, NIPSNAP3B, CLMP, PJA2, EIF3F, CSAG3, CSAG2, RANGAP1, SERTAD2, PRKD2,
DOHH, CD151, REXO2, TPK1, DSG1, DEK, MED17, ABCA7, SULF1, SMPD2, EXOSC4, PRKCB, OSTC, DOK1, CKAP2, ADNP, PFAS, JUNB, REPS2, BAZ2A, CYS1, ELOVL4, CSNK1E, NDFIP1, ZNF516,
DSE, FOXQ1, COL14A1, D2HGDH, PMP2, TWNK, CNN3, ORAI2, KIR2DL4, PSMB3, RIC3, NUPR1, MFF, NMNAT2, BAG5, PDCD7, PLA2G12B, KLHL21, KCNH6, CBX2, ADM2, PSMA1, PLCB1, NBR1, PPID,
NOSIP, SLC4A10, TAS2R16, SOX13, DTX4, SETDB1, ZNF346, ARL6, SLC22A9, CD101, GPAM, GPX7, MIR4315-2, MIR4315-1, PRDX2, PTPRE, MRGPRE, ADAM15, HILPDA, SLC43A1, CERS5, PRSS50, PRDM5, ATP5MC2, ST13,
PLXDC2, ESRP1, PTP4A2, ATP5MC1, VAV2, PIGG, QRSL1, DCTN2, USP46, PDCL, FEZF1, EGLN2, CUTA, DOK3, MYCN, SCX, H2BC26, H2BC18, RPL5, H2BC9, MPRIP, SLC25A4, H2BC5, CD1B, TMEM147,
PEX5, RAB2A, HNRNPC, CD302, MTG1, CTNND2, NCOR1, ITIH5, GRIN3B, LTB4R2, CYP26C1, SAE1, FDCSP, SMPD3, STX4, ITPKC, MPEG1, CSF2RA, MSMP, DDX52, XRRA1, ATP5MC3, U2AF2, TGIF1, B3GNT3,
TRGV11, TXNIP, ASPN, HEBP1, BTG4, FTCD, CHD1L, RNF19B, ARTN, CDY2A, MYLKP1, RPL27A, CDC34, SLC25A18, KPTN, LHFPL1, TNFSF14, PFN4, ERAP1, SAP30, TNFRSF10C, PARP2, KIF20B, ODF2, UBE2V2,
ACR, CWC15, MEGF9, SBDS, ENPP3, GRIN1, THEMIS, RPS2, CRIP2, H1-5, CHST14, NAGK, MS4A1, IL12B, KIN, CCNA1, SF3B4, PMEL, NPTN, GFRA3, GPATCH2, TLE4, TMED1, MIR10B, MMP24,
EPHB1, DNAJA4, PLPP3, HELLS, PPP1R14D, RCC2, USP7, ZC3HC1, TMX1, THAP11, MIR210, ITGAX, SV2C, ZNF44, NISCH, PMPCB, POFUT1, ETHE1, DPEP3, GUCY2F, NAPRT, FOXJ2, PRKACG, HOXB7, UST,
ELAC2, TFE3, PFN2, DNAJC15, CLCN4, NTN4, UTS2B, FER, PFN1, URI1, MAGEC1, ALCAM, MAP4K1, TIPE2, RBL2, PLEK2, XPO6, EHD2, RUVBL2, TAGLN2, FBXO42, RAB21, PTPN6, HMGB2, BAZ1B,
RSPO3, FBXO44, DPEP2, VMP1, NFYA, MAFG, TNFSF13, MIRLET7E, TNS3, FAF1, IER5, MED25, RPS6KA5, HTR6, NPVF, WDR83, DERL1, OR10A4, E2F8, TGFB1I1, DLX6, NELL2, IGSF6, EPS15, RFX5,
TP53AIP1, SLC7A4, WWTR1, HOXC6, ENHO, CMAHP, ECRG4, BOK, PPAN, SAMD9L, SRM, FBXW11, PIK3R4, GAS2, DENND2B, MTX1, SLC6A13, CNN2, TAS2R3, GLE1, GGNBP2, LZTFL1, ADGRG6, TNFAIP2, MAP1LC3A,
EPB41L4A, POLN, FBXL15, AQP6, SCYL3, TGS1, USP40, NID2, VCX, APLP1, TRPM1, GARS1, SLC29A3, PITX2, VCX2, SNHG12, TRIM28, LRRC38, PCOLCE, MSL3, GABRE, H3C7, H3C8, H3C4, H3C12,
H3C11, ALKBH3, H3C2, B3GNT4, KCNRG, VCX3B, NEDD9, RIN2, CHD7, KPNA3, TAS2R13, DOCK1, ATF5, NDUFA9, MLYCD, NEURL1, PLEKHO1, TBL1XR1, VCX3A, POLQ, NR4A2, PEX1, CBFA2T2, SCN9A, LYNX1,
PARP15, TRAPPC9, GTF2H1, ARL5A, CAMK1, TNFRSF17, RAB43, PABPC1, DAPK3, BCOR, PRRX1, SETD2, AHRR, YWHAG, MLST8, SNPH, PDCD2, STAG2, CEACAM3, CXCL17, CCL23, HEXD, RNF14, MSI2, PIGP,
RTP1, H3C6, GGA2, RND2, ZNF224, TRIO, CARM1, ULK2, ACOX1, DRC5, FOXN1, MSL2, STXBP1, RAB7A, GSTO2, GRM8, HYAL2, FKBP10, PLA2G12A, RASL12, RCHY1, PRKAG2, BATF2, TRIP12, COL4A2,
RPL3, METAP1, POLG, CORIN, LDHC, MOB1A, H3C3, DDX3X, H3C10, MMP15, RRAGA, HDAC10, LAMB1, ATP6V1C1, WTAP, SIPA1, SAMD9, PROKR1, TBCE, CAPG, LIF, H3C1, TLE6, ARMC10, SEPHS1,
PSMB4, CITED2, TBX18, RBBP4, ASAP1, NSD3, CTSW, BTG2, SMC3, SUGP1, TMPRSS3, LRATD1, ITK, FCRL4, CLK4, KBTBD2, PGK2, POLR2L, G0S2, OR6B2, RPS6KA2, NAGPA, GALNT6, ANKS1A, LCOR,
RAB10, SV2A, LOXL3, MYL10, UNC5D, ZNF484, CPO, FABP3, PSMC1, UNC5A, HMGN5, CSTL1, DNA2, PRG2, AHSP, DMRTA1, CYP4F22, SNAP29, STAM, OLIG1, NUDCD1, TRO, CLEC12A, SMOC2, LMLN,
HLA-DPB2, TREX1, SERPINI1, RPS26, LACTB, STAR, SRPK2, DHPS, RECQL4, MEX3C, P2RY11, PPAN-P2RY11, IL34, CAPNS1, IGHMBP2, TAX1BP3, HOXD1, UBXN11, MS4A2, PBX3, TNFSF12, WDR62, DLX2, DPP6, PPM1A,
CENPB, RAD51C, DIO1, HTR7, SLC25A19, DCTD, TMEM259, LOXL4, HMGB3, BPNT1, SNORA29, SCRN1, SMAD5, JMJD6, IFT54, ACP6, EXOC8, PNKP, UNC13C, LMTK3, GAGE12F, KARS1, AIMP2, C20orf144, SIRT5,
PSMB1, ADGRL4, FOXF2, ALAS1, TAMALIN, SCO2, PARK7, ATP6V1D, MIR95, LCP2, ST3GAL6, HELT, BIRC6, BHLHE41, CLN3, KCNB2, SLC25A15, OSBPL9, KPNA1, IL2RB, GIMAP5, MCM6, UBE2F, RBBP9, PPM1G,
OBSL1, EGOT, MTM1, CLK1, MYOCD, WNT16, SLC4A3, PPP1R9B, BRINP3, TRAM1, CNR2, BMP5, HIP1, MAP3K3, MRPS24, CFAP70, PADI4, GNG7, PDLIM1, SH3GL2, KREMEN2, ASPM, ABCC11, GCSAM, OTOG,
COL12A1, POLR1G, ARPC5L, IP6K1, EPDR1, PEA15, BTN2A1, MAN1C1, IGLL1, EPHA8, SP100, ATP6V1A, STK24, MMP17, ABCA3, KDM3B, B4GALT4, GPR34, PLXNA1, IL26, ST3GAL5, ERO1A, ULBP1, SMAD6, TSC22D3,
DUSP12, KDM5A, OR2AG1, BRDT, PCGF2, EIF2AK4, CDH26, SEMG1, STC2, DNAAF1, SYT6, CDH12, MDC1, GPR32, CEP135, BCKDHA, IL33R, GALK2, RAD9A, EPHA7, NFAM1, OTUD7B, SYVN1, MRPS31, RAD18,
PNPT1, ZNF79, TROAP, CCDC80, NMUR1, EBI3, EMILIN1, NSD1, TPD52L1, GLYAT, RTKN, DDB2, CEP170, RRM2B, NEBL, RAB34, ZFP36L1, RPS23, PCIF1, FZD3, FLI1, SYT2, MAT2B, ZFAND3, OR2Y1,
EDEM1, STIM2, ARSD, H2AC14, H2AC7, TUBB2A, MBTPS2, H2AC12, H2AJ, OPHN1, NEU4, NFIL3, LRRC26, TAS2R30, MACROH2A2, CDH19, CYB561A3, CAMLG, ANGPTL2, CCDC68, PRND, L3MBTL3, ATP6AP2, HOXB6, PTGFR,
H2AC17, HBP1, H2AB1, H2AB2, H2AZ2, PRCC, ADAMTS19, SNW1, NPY4R, H2AC11, XRCC5, DUSP1, INPP1, SMARCC2, SRSF6, ULBP3, GRIK4, RXRB, BHMT2, TNPO1, SCAF11, CAV3, LDB3, KDELR1, TAB1,
IFI35, DTX3, MIR25, H2AC8, H2AC4, GZMH, ABCC12, IFI6, SEPTIN4, CUL7, AGR3, GPR161, RERE, UHRF2, NTRK1, UCP3, ZNF197, BANP, ANKRD2, PSMD1, EDIL3, CTCFL, RNASE2, RAMP1, DYNC1H1,
DNAJB11, ALG6, PARD3B, LSM7, MYO5C, LECT2, JAZF1, PYM1, BHLHE22, KCNC4, BMP10, PLD5, INO80E, KIF3B, PLAC1, SCNN1D, CDKL3, VLDLR, MFSD1, SLC7A3, PRP4K, IL17RE, PAK2, ABCB8, MIR217,
DMAP1, CRADD, RPS6KB2, SDHD, DBF4, POLDIP3, SLC75A1, PORCN, ARSL, TNFAIP6, ADAM9, MACROH2A1, POTEI, EPN2, GAP43, GDE1, RNF17, RAP1GAP, TMEM132D, RASD1, PHACTR1, WRAP53, SSR2, ECE1, ZNHIT2,
KCNK12, ORM1, KIF18A, ZDHHC19, COX5B, P2RX5, CCNDBP1, EFCAB6, SFPQ, NTSR2, ACT, MID1, ALDH18A1, HES2, PAGE4, EDC3, PEG10, AARSD1, MYF6, ICMT, EHBP1, WWP1, NIT1, NR0B1, WNT7B,
ADAMTS4, SLC1A3, IPO13, UBA3, NASP, PWP2, RHCG, STRAP, GEN1, WASHC5, POTEF, TNFRSF13B, SLC35H1, ATAD3C, NPB, HYAL3, SUN1, TUFM, PMVK, FCER1G, RDH5, GPR55, BUB3, GCLM, REV3L,
HAUS3, PGBD1, RHBDD1, KLK7, ACOX3, RASGRF1, CHODL, CD180, ATP6AP1, FLVCR1, SVIL, COX7B, MAP3K10, SMC1A, UCMA, TREM2, HSD17B10, BAAT, H2BC11, GNS, ERBIN, VPS37D, KIR3DL1, KIF1B, GCNT2,
AVL9, MAP3K15, LUC7L3, PCYOX1, FOXP4, POT1, CTBP2, MTMR6, SLC4A2, LRRFIP2, CCNK, CSNK2A2, SLC9A4, SERPINA3, MFHAS1, DACT3, CEACAM20, MYSM1, JTB, ST7, HCFC1, PCDH10, UBE2M, CNTN3, PLAAT4,
IL17D, PIK3CB, NUDT3, SHROOM2, SIK1, DUSP6, PIWIL2, RORB, HSPA12B, ST18, SERPINB4, NPFFR1, NDP, KCNJ3, BPHL, SLC22A6, GPR143, MTF2, MIR98, ATP2A2, CDK19, MVK, ZNF574, S100A2, CST6,
ZNF350, NAALADL2, NR4A1, HIPK1, CNOT8, CIRBP, DRAP1, BTRC, PCBP2, PDGFC, CHST15, FZR1, CYP4F8, FAU, SEMA3C, MAP4K5, UCA1, MIRLET7C, REEP1, C9orf50, HTN3, MID2, GJB1, GSDMD, B3GNT7,
IFIT5, RASAL1, RAPGEF3, MVB12A, SAMSN1, SRSF10, OGA, SLC25A29, GLA, ALG11, SLC26A4, FH, CYP4F2, GCNT4, ZNF277, F2RL2, NCBP1, ADAM28, ACTR2, KAT8, HTT, NAA10, HEG1, TUSC2, SERPINE2,
NRL, SUCLG1, MMAB, SOD1, IGHD3-10, ASB11, CDKL2, AFF1, SH3RF1, PDE4B, LPCAT1, RGS2, NAT10, R3HDM1, ABCF1, RNF123, ENTPD7, PRKAA1, CDK5RAP3, SLC1A2, OGFR, ARL2, SEPTIN7P2, JAM3, PGM3,
ROM1, KCNJ12, TMPRSS11D, PTGES2, MIR363, TERF2, NUP153, RBPMS, TIAM2, AACS, SLC50A1, CDC45, RSU1, MAP3K7, KIF2C, NNT, FDPS, RNF128, UPK3A, HOMER3, OR10K1, CCT7, MIRLET7B, PES1, DDIT4,
MAGEA4, MXI1, TMEM51, XPR1, S1PR2, TESC, ENTPD5, DENR, IDI1, EGLN1, SAG, BCAM, KIFAP3, MKNK1, MAGI1, IL31, GNAI1, CABP2, OLFML1, HBE1, CCDC6, SYNCRIP, SNRPN, FBXL5, SLC27A5,
IMPDH1, C1orf174, SIX6, MAN2A1, PARG, ASB1, COIL, RAB14, SH2B3, RHBDD2, DNPH1, SIRT7, FANCD2, TEP1, NPC2, MAGOH, TFDP1, WWOX, CLC, YARS1, PDCD5, ALDH1A3, RBM39, VWCE, RPS29,
KLF9, RPL11, CNOT7, ATRX, EBAG9, MITF, PPP2R1A, C12orf57, NDUFA12, STUB1, ULBP2, RPLP1, FAP, PDC, SLC7A11, KRT1, SF3A1, AIMP1, NMUR2, ADAMTS2, DEPTOR, RPA3, WDR72, MOSPD3, ADAMTS9,
MAPKAPK3, OR2H2, DNASE1L3, TMEM26, CGA, USP2, TRPC6, SLC6A8, MRM2, SCCPDH, NRARP, LAYN, EBF1, HNRNPA3, SIX1, BTNL3, MIR212, NHP2, TUBGCP4, ARL17B, NBR2, PPP1R13L, RAP2C, CAPN9, IFNL2,
DET1, EMP2, DLEC1, SLC38A1, WNT7A, VKORC1, ID3, GPS1, ZNF165, NCOA2, CAMTA1, SDK1, RNMT, RIC8A, KAT2B, PROK1, COTL1, GAB2, MAGOHB, SNX5, FSIP1, RB1CC1, SPI1, NECTIN2, MGST3,
TMSB15A, FRRS1, SERPINF1, CAB39L, NPAS2, ATP1A1, FKBP1C, ENTPD2, MIR1273D, SIAE, CHST10, EIF4EBP2, MRPL21, GABARAPL1, EIF4H, ABCE1, PLK3, RPL7P32, CD207, ITM2C, MBOAT2, RCOR1, GRM1, MIR130B, CENPE,
GDF10, SHPK, FCER1A, TIGAR, SMURF1, WDR1, PTGES3, AQP11, USO1, S100A1, GLUD2, PSMG2, BCAP29, RSPH14, FANCA, ITGB3BP, RNF41, SLC7A2, MCM10, SLC35F5, FBN1, GBGT1, RPGR, PDLIM4, DPF1,
SPA17, CKAP5, HS3ST5, DYNC2H1, TACC1, BLK, EVA1A, ST8SIA4, PRR15, CALCR, TBX5, FBXL3, CD28, WIZ, TAPBP, KIF16B, HNRNPH1, GAK, AADACL3, FKBP1B, PRDM8, CARMIL2, BRD7, ACVR2B, RIT1,
NSA2, SMAP1, KRT9, DAB2IP, ARHGAP1, DSC3, BMAL2, ADGRE3, AGGF1, SLC30A2, LACTB2, NOP56, ADAMTS17, FRRS1L, RLN2, TRIB2, SCGB3A2, RPL13, SEM1, THRSP, DUS2, ZBTB20, PPARGC1A, MIR190A, PRKCI,
SPEN, SGO2, SLC25A11, SLC10A6, IFIT1, VPREB1, LMO3, EPAS1, ARHGAP8, PLIN3, GCHFR, UTS2R, PAG1, CD81, MADD, MLLT10, MED13L, DLX5, ZFR, FBXO47, IRX2-DT, ACER2, RPS15A, PALB2, PROKR2,
HNRNPDL, ABCB5, POU3F4, FBLN5, PAPPA2, LINC00207, KCNK4, NAP1L5, FGF16, COG8, ULK1, C19orf33, EP400, EEF2K, BMPR1B, ANKRA2, STEAP2, KLF15, ADCY6, HVCN1, CHMP4B, NDN, FGB, ABCA13, CIC,
SOX4, ERCC6, CIMIP1, SLC5A9, NUCB1, PCDH17, EIF4G1, KIFBP, CHRAC1, SNF8, RNF139, IFNA14, KDM2A, CLCNKA, RTN4R, SLC2A12, ZNF205, DSTN, CBX7, BIN1, LRRFIP1, PAWR, SHD, SPSB1, IL13RA2,
B4GALT3, DGKE, CLDN6, FJX1, SLC44A2, GOSR2, GJC2, PRPF6, KCNK10, IDH3G, BEST1, B4GALT2, DEFB106B, WNT11, RGN, HTR5A, SUPT16H, C4A, PLA2G2D, MSR1, RPLP2, GFRA1, C5, NBPF8, SESN3,
ESD, LIPF, CDT1, ICOSLG, SPTAN1, XIRP1, ARRB2, CLPTM1L, WRNIP1, CNDP2, SCG3, ING2, NMNAT1, DOK5, GIT1, ORAI1, PDE4D, CLOCK, ZFP36L2, ATF7, POLR1C, RPL37, ACBD3, ARPC2, TIPRL,
POPDC2, ARHGEF28, KDM5B, PRKACB, PSMA7, NBEAL1, STAU1, E2F7, UNC13D, TOP2A, DBT, XRN2, STK39, ECE2, XYLT2, NTHL1, PPP1R9A, NTRK3, NANP, EBF3, MAP4K4, TXNRD3, TSN, NKX3-2, DHCR24,
NADK, TMED2, AKAP8L, FMNL1, LDB2, TNRC6C, SLC49A4, WNT10B, GALNT10, RPL27, CTC1, CDON, SFXN1, ABCF2, SOX18, FAH, PPCS, CLCN2, SRSF5, PAF1, TFAM, PTPRA, BCLAF1, HTR1E, TGFBI,
GRIP1, MAP3K6, APCS, LATS2, ARPC5, OR5K1, IDH3A, STK17B, INHBA, KCNQ5, SIGLEC14, HUNK, MERTK, UBE2D2, PPP2R2A, LCE3D, SNRPD2, SH2D3C, SIRT2, TNK2, MFN2
